GO0005979 regulation of glycogen biosynthetic process
Homo sapiens, miEAA, miRWalk GO mature

microRNAs (29):
- hsa-miR-15b-5p
- hsa-miR-181b-5p
- hsa-miR-100-5p
- hsa-miR-302b-3p
- hsa-miR-335-5p
- hsa-miR-23b-3p
- hsa-miR-192-5p
- hsa-miR-16-5p
- hsa-miR-302d-3p
- hsa-miR-302c-3p
- hsa-miR-143-3p
- hsa-miR-769-5p
- hsa-miR-149-3p
- hsa-miR-17-5p
- hsa-miR-215-5p
- hsa-miR-18a-5p
- hsa-miR-144-3p
- hsa-miR-505-3p
- hsa-miR-744-5p
- hsa-miR-99b-5p
- hsa-miR-193b-3p
- hsa-miR-125b-5p
- hsa-miR-615-3p
- hsa-miR-302a-3p
- hsa-miR-99a-5p
- hsa-miR-92b-3p
- hsa-miR-451a
- hsa-miR-26b-5p
- hsa-miR-185-5p
